Disease: mitochondrial trifunctional protein deficiency
Species: Mus musculus
Database: Alliance of Genome Resources disease annotations
Description: A lipid metabolism disorder characterized by abnormal fatty acid oxidation resulting a wide range of clinical manifestations from several neonatal symptoms including cardiomyopathy, hypoglycemia, metabolic acidosis, skeletal myopathy and neuropathy, liver disease and death to a more mild phenotype including peripheral polyneuropathy, episodic rhabdomyolysis and pigmentary retinopathy.
Identifier: DOID:0111277
Synonyms: MTPD; TFPD; TFP deficiency; trifunctional protein deficiency
Parent terms: is a autosomal recessive disease; is a lipid metabolism disorder
Child terms with annotated genes: mitochondrial trifunctional protein deficiency 2 (1); mitochondrial trifunctional protein deficiency 1 (1)
Evidence codes: IEA electronic annotation

Associated genes (1):
- Hadhb (hydroxyacyl-CoA dehydrogenase trifunctional multienzyme complex subunit beta): implicated via orthology, IEA based on Mtpβ (Dme)

Further genes annotated to more specific terms (1):
- Hadha (hydroxyacyl-CoA dehydrogenase trifunctional multienzyme complex subunit alpha)
